CENPT (centromere protein T)
Homo sapiens, ChEA3 tissue library, retina

Content: genes co-expressed with the factor in samples of this tissue

Co-expressed genes (300):
PILRB, AC138969.4, GDPD3, PABPN1, SNRNP70, ERCC3, MPP3, RRP7BP, GIGYF1, CDK5RAP3, CNTROB, METTL17, CDK3, KIF22, LPAR2, JMJD7-PLA2G4B, NOP56, CCNL2, ARHGAP33, UBTF, RPL4, ZNF692, SRRT, FAM110A, PLCG1,
EDC3, DPH7, AC093838.4, PAGR1, BRME1, ZACN, FUS, RGL2, PLXNA3, ODF2, ILF3, RPL10, LSM14B, MIDN, RPL6, NAT9, GGT7, JPT1, E2F4, LUC7L, ZGLP1, HMGB3, NUP85, UBE2I, LAS1L,
STX16-NPEPL1, MICAL1, TEPSIN, HAUS5, PRRT2, DDX11, LOC102724594, SBK1, HDHD5, NXF1, CPSF4, PBX2, SYNGAP1, DDX39B, CCAR2, RANBP10, NUP93, SRSF2, HARS2, MBD1, ACIN1, WASH6P, RP11-1212A22.4, CLK2, GINS2,
CAMKK2, MAGED4B, TAFAZZIN, ZNF276, CACNG4, H3P6, LL0XNC01-240C2.1, MKS1, EDC4, MUM1, ANKFY1, MATCAP1, CBX2, FAM156B, LPCAT4, LIG1, CPSF7, ABCD4, PDRG1, GDPD2, USP43, KIAA0753, TAF15, TRO, CRAMP1,
CDC16, IST1, BRD8, ISLR2, FKBP1B, POU2F2, CDK10, NPIPA1, TUBB, NNAT, LYSMD4, SMARCD1, MTCL2, E2F1, TEX14BP, ANO8, PRSS53, CDK9, DGCR8, TSNAXIP1, CLASRP, PSMA4, APEX1, BRICD5, PLA2G4B,
RAE1, CHKB, CENPV, DNMT3B, BCS1L, MAST2, DKC1, GLOD4, STAG3L5P, UBQLN4, MCM7, GOLGA2P7, BOD1, ATXN7L2, ZNF202, ACTR5, PLPPR3, NECAB2, RPL11, GTF2H4, FXYD7, SRSF9, INO80E, SAFB, CTD-2575K13.6,
CSPG4P10, CCDC188, AGER, PCED1A, STRIP1, AP000347.4, B4GALNT4, DYNLL1, ADAM11, CYTH2, GDAP1L1, HCN3, RPS3, DPF1, SH2B1, YWHAE, MAGED4, SRSF7, FANCG, USF1, TOX2, GLYR1, TTC31, KHNYN, NCAN,
WDR6, VARS2, TP53I11, CPXM1, ZNF133, EME2, SFSWAP, EEF1G, NCOA5, EME1, FBN3, NAA40, COG4, PRPF19, ADCY6, TMSB15A, STX1A, TMSB15B, RBMX2, EFNB3, EIF2B1, SHD, PSME3IP1, SRSF6, MSL3,
MGME1, PDCD5, SNRPB2, MCM3AP, RPSA, HNRNPL, TRIM46, NUTF2, HNRNPAB, VSTM2L, TLE6, DRP2, MAZ, ASXL1, NONO, CD2BP2, NEURL4, ZNF384, CACNB1, EFNA3, PPP4R1, GPR173, NSUN5P2, MAPK11, ANKZF1,
RNPS1, PIMREG, METTL3, JPT2, STMN4, LEMD2, CRYGFP, PSMD13, TUBA1A, KCNE5, KAT2A, SARNP, SULT1A3, RUSC1, TOP3B, NPPA, CARHSP1, HNRNPA0, EXOC7, TRA2A, ZBTB12, HNRNPA1, PRMT2, RPS19, EXOSC10,
PI4KAP2, SMARCE1, FHIP1B, PRKRIP1, RP13-104F24.3, CCER2, PCNT, FXYD6, TMEM121B, MLN, ZNF232, RPL3, ERVK3-1, ZWILCH, INTS3, AHSA1, DYNC1I2, PBX4, CIMIP1, SNRPG, CACNB3, RNF44, RMI2, NXF4, DHX38,
RP11-2C24.9, GBA1LP, ARMCX6, NINL, SRSF1, EIF4A1, ADAMTS10, NLGN2, RP11-385J1.3, PSMB7, AF011889.5, EWSR1, OGT, TEDC2, CCNB2, TARDBP, GOLGA2P10, DYNC1LI2, UTP6, ANAPC5, SRSF5, MARCKSL1, DCTN5, RP11-114M1.3, PPIA
